Absent pulmonary artery
Homo sapiens, Human Phenotype Ontology gene annotations

A congenital defect with aplasia (absence) of one of the right or left pulmonary artery.

Identifier: HP:0004960
Synonyms: Absent lung artery; Missing pulmonary artery
Parent terms: is a Abnormal pulmonary artery morphology

Genes with this phenotype in their diseases (1):
- CRTAP (cartilage associated protein): osteogenesis imperfecta type 7 (OMIM:610682)
